# Cryptophycin

Organism: Homo sapiens
Source: Probes & Drugs

Targets (15):
- TUBB8 (tubulin beta 8 class VIII): biochemical pActivity 5.43
- TUBB1 (tubulin beta 1 class VI): biochemical pActivity 5.43
- TUBA1B (tubulin alpha 1b): biochemical pActivity 5.43
- TUBA1A (tubulin alpha 1a): biochemical pActivity 5.43
- TUBB4B (tubulin beta 4B class IVb): biochemical pActivity 5.43
- TUBA3E (tubulin alpha 3e): biochemical pActivity 5.43
- TUBA4A (tubulin alpha 4a): biochemical pActivity 5.43
- TUBB4A (tubulin beta 4A class IVa): biochemical pActivity 5.43
- TUBA3C (tubulin alpha 3c): biochemical pActivity 5.43
- TUBB3 (tubulin beta 3 class III): biochemical pActivity 5.43
- TUBA1C (tubulin alpha 1c): biochemical pActivity 5.43
- TUBB6 (tubulin beta 6 class V): biochemical pActivity 5.43
- TUBB2B (tubulin beta 2B class IIb): biochemical pActivity 5.43
- TUBB (tubulin beta class I): biochemical pActivity 5.43
- TUBB2A (tubulin beta 2A class IIa): biochemical pActivity 5.43
